# granulocyte macrophage colony-stimulating factor receptor complex

Organism: Rattus norvegicus
Source: Gene Ontology annotations
Aspect: cellular component
Evidence codes: IEA electronic annotation; ISO sequence orthology

The heterodimeric receptor for granulocyte macrophage colony-stimulating factor.

Genes annotated directly (4):
- Csf2 (colony stimulating factor 2): part of, IEA; ISO
- Jak2 (Janus kinase 2): part of, IEA; ISO
- Csf2ra (colony stimulating factor 2 receptor subunit alpha): part of, ISO
- Csf2rb (colony stimulating factor 2 receptor subunit beta): part of, IEA; ISO

Identifier: GO:0030526
Synonyms: GM-CSF receptor complex; granulocyte macrophage colony stimulating factor receptor complex
Parent terms: is a plasma membrane signaling receptor complex
